Organism: Gallus gallus
Source: Gene Ontology annotations
Aspect: biological process
Evidence codes: IEA electronic annotation

Genes annotated directly: involved in, IEA (5):
- ADCY5 (adenylate cyclase 5)
- BRSK1 (BR serine/threonine kinase 2)
- KCNK16 (potassium two pore domain channel subfamily K member 16)
- NR1D1 (nuclear receptor subfamily 1 group D member 1)
- STXBP4 (syntaxin binding protein 4)

Further genes annotated to more specific terms (14):
- GCG (glucagon)
- C2CD2L (C2CD2 like)
- MLXIPL (MLX interacting protein like)
- RAC1 (ras-related C3 botulinum toxin substrate 1 (rho family, small GTP binding protein Rac1))
- KLF7 (Kruppel like factor 7)
- GPRC6A (G protein-coupled receptor class C group 6 member A)
- ADRA2A (adrenoceptor alpha 2A)
- EFNA5 (ephrin A5)
- SLC2A2 (solute carrier family 2 member 2)
- ABCC8 (ATP binding cassette subfamily C member 8)
- CACNA2D1 (calcium voltage-gated channel auxiliary subunit alpha2delta 1)
- TRPM5 (transient receptor potential cation channel, subfamily M, member 5)
- CACNG4 (calcium voltage-gated channel auxiliary subunit gamma 4)
- RFX6 (regulatory factor X6)

GO term: regulation of insulin secretion involved in cellular response to glucose stimulus
Any process that modulates the frequency, rate or extent of the regulated release of insulin that contributes to the response of a cell to glucose.
Identifier: GO:0061178
Synonyms: regulation of insulin secretion in response to glucose
Parent terms: is a regulation of insulin secretion; is a regulation of cellular localization
Regulates: regulates insulin secretion involved in cellular response to glucose stimulus
Child terms with annotated genes: positive regulation of insulin secretion involved in cellular response to glucose stimulus (12); negative regulation of insulin secretion involved in cellular response to glucose stimulus (2)
